# postsynaptic density membrane

Organism: Homo sapiens
Source: Gene Ontology annotations
Aspect: cellular component
Evidence codes: EXP inferred from experiment; IBA biological aspect of ancestor; IDA direct assay; IEA electronic annotation; IMP mutant phenotype; ISS sequence or structural similarity

The membrane component of the postsynaptic density. This is the region of the postsynaptic membrane in which the population of neurotransmitter receptors involved in synaptic transmission are concentrated.

Genes annotated directly (19):
- SIGMAR1 (sigma receptor chaperone 1): located in, EXP PMID:23314020; IEA
- ABHD17B (abhydrolase domain containing 17B, depalmitoylase): is active in, IEA | located in, IEA
- GRIA2 (glutamate ionotropic receptor AMPA type subunit 2): is active in, IBA | located in, ISS; IEA
- GRID1 (glutamate ionotropic receptor delta type subunit 1): is active in, ISS (part of dopaminergic neuron); IBA; IEA
- CACNG4 (calcium voltage-gated channel auxiliary subunit gamma 4): is active in, IBA | located in, IEA
- PLPPR4 (phospholipid phosphatase related 4): located in, IDA PMID:26671989; IEA
- ASIC1 (acid sensing ion channel subunit 1): is active in, IDA (part of glutamatergic synapse; part of cerebral cortex) PMID:32996060; IMP (part of glutamatergic synapse; part of cerebral cortex) PMID:32996060
- PTPRS (protein tyrosine phosphatase receptor type S): located in, ISS
- PRRT2 (proline rich transmembrane protein 2): located in, IEA
- LIN7C (lin-7 cell polarity scaffold C): located in, IEA
- CACNG8 (calcium voltage-gated channel auxiliary subunit gamma 8): is active in, IBA; IEA | located in, ISS; IEA
- NLGN4X (neuroligin 4 X-linked): is active in, IDA (part of glutamatergic synapse; part of cerebral cortex) PMID:31257103; IMP (part of glutamatergic synapse; part of cerebral cortex) PMID:31257103 | located in, ISS; IEA
- GRID2 (glutamate ionotropic receptor delta type subunit 2): is active in, IDA (part of Purkinje cell) PMID:24357660; IBA; IEA | located in, IEA
- GRIA1 (glutamate ionotropic receptor AMPA type subunit 1): is active in, IBA; IEA | located in, ISS; IEA
- GRIA3 (glutamate ionotropic receptor AMPA type subunit 3): is active in, IBA | located in, ISS; IEA
- SEMA4C (semaphorin 4C): is active in, IEA | located in, IEA
- CACNG5 (calcium voltage-gated channel auxiliary subunit gamma 5): is active in, IBA | located in, IEA
- ABHD17A (abhydrolase domain containing 17A, depalmitoylase): is active in, IEA | located in, ISS; IEA
- DAGLA (diacylglycerol lipase alpha): located in, IDA PMID:27595600; IEA

Genes annotated directly: located in, ISS; IEA (12):
- CACNA1C (calcium voltage-gated channel subunit alpha1 C)
- SORCS2 (sortilin related VPS10 domain containing receptor 2)
- KCNK2 (potassium two pore domain channel subfamily K member 2)
- KCNH1 (potassium voltage-gated channel subfamily H member 1)
- EPHA4 (EPH receptor A4)
- GRIN1 (glutamate ionotropic receptor NMDA type subunit 1)
- LIN7B (lin-7 cell polarity scaffold B)
- SHISA7 (shisa family member 7)
- NLGN4Y (neuroligin 4 Y-linked)
- PRR7 (proline rich 7, synaptic)
- LIN7A (lin-7 cell polarity scaffold A)
- ABHD17C (abhydrolase domain containing 17C, depalmitoylase)

Genes annotated directly: is active in, IEA (40):
ASIC2, SHISA6, GPR158, SLITRK5, CHRM1, RGS9, DCC, RGS7BP, LRRTM3, TRAPPC4, NECTIN3, KCNT1, STX1A, IGSF9, PRRT1, VANGL2, CRHR1, LRFN3, SEMA4F, ADGRB3, NOTCH1, ACTN2, TMEM240, SLC16A7, SHISA9,
SEMA4B, PTPRO, ELFN2, EPHA7, CSMD2, OPRD1, LRRTM2, NSG2, ERBB4, ADRA2A, TMEM108, EFNB2, ADCY1, ANP32E, SLC30A1

Genes annotated directly: is active in, IBA; IEA (18):
CACNG7, CLSTN2, GRIK3, GRIK5, GRIN2A, GRIN2C, GRIN2D, GRIN3A, GSG1L, IGSF21, LRFN4, LRFN5, LRRC4, LRRC4B, LRRC4C, NETO2, SLITRK1, SORCS3

Genes annotated directly: is active in, IBA; IEA | located in, IEA (5):
CACNG3, CACNG2, SYNDIG1, NETO1, LRFN1

Genes annotated directly: is active in, IBA (22):
- ADAM22 (ADAM metallopeptidase domain 22)
- ATP2B2 (ATPase plasma membrane Ca2+ transporting 2)
- CLSTN1 (calsyntenin 1)
- CLSTN3 (calsyntenin 3)
- DLG1 (discs large MAGUK scaffold protein 1)
- DLG2 (discs large MAGUK scaffold protein 2)
- DLG3 (discs large MAGUK scaffold protein 3)
- DLG4 (discs large MAGUK scaffold protein 4)
- GRIA4 (glutamate ionotropic receptor AMPA type subunit 4)
- GRIK1 (glutamate ionotropic receptor kainate type subunit 1)
- GRIK2 (glutamate ionotropic receptor kainate type subunit 2)
- GRIK4 (glutamate ionotropic receptor kainate type subunit 4)
- GRIN2B (glutamate ionotropic receptor NMDA type subunit 2B)
- GRIN3B (glutamate ionotropic receptor NMDA type subunit 3B)
- GRM1 (glutamate metabotropic receptor 1)
- GRM5 (glutamate metabotropic receptor 5)
- IQSEC1 (IQ motif and Sec7 domain ArfGEF 1)
- IQSEC2 (IQ motif and Sec7 domain ArfGEF 2)
- IQSEC3 (IQ motif and Sec7 domain ArfGEF 3)
- LRFN2 (leucine rich repeat and fibronectin type III domain containing 2)
- NTM (neurotrimin)
- SLITRK3 (SLIT and NTRK like family member 3)

Further genes annotated to more specific terms (3):
- CNKSR2 (connector enhancer of kinase suppressor of Ras 2)
- FGF22 (fibroblast growth factor 22)
- RNF10 (ring finger protein 10)

Identifier: GO:0098839
Parent terms: is a postsynaptic specialization membrane; part of postsynaptic density
Child terms with annotated genes: extrinsic component of postsynaptic density membrane (3)
